L-methionine salvage
Saccharomyces cerevisiae S288C, Gene Ontology annotations

Any process that generates L-methionine from derivatives of it, without de novo synthesis.

Identifier: GO:0071267
Parent terms: is a amino acid salvage; is a L-methionine biosynthetic process
Aspect: biological process
Evidence codes: IEA electronic annotation; IMP mutant phenotype; RCA reviewed computational analysis

Genes annotated directly (2):
- MET6 (5-methyltetrahydropteroyltriglutamate-homocysteine S-methyltransferase): involved in, IEA
- SAM1 (methionine adenosyltransferase SAM1): involved in, IMP PMID:4580557; RCA

Genes annotated directly: involved in, RCA (13):
ARO9, MRI1, MEU1, SPE4, MDE1, BAT1, SPE2, SAM2, UTR4, SPE3, ARO8, BAT2, ADI1
